SCRN3
Homo sapiens, miEAA, NPInter mature

microRNAs (51):
- hsa-miR-518f-3p
- hsa-miR-522-3p
- hsa-miR-6835-3p
- hsa-miR-409-5p
- hsa-miR-365a-3p
- hsa-miR-298
- hsa-miR-20b-3p
- hsa-miR-106b-3p
- hsa-miR-20a-3p
- hsa-miR-374a-3p
- hsa-miR-429
- hsa-miR-519b-3p
- hsa-miR-33a-3p
- hsa-miR-200c-3p
- hsa-miR-526a-5p
- hsa-miR-374b-3p
- hsa-miR-200b-5p
- hsa-miR-93-3p
- hsa-miR-320e
- hsa-miR-155-3p
- hsa-miR-410-3p
- hsa-miR-558
- hsa-miR-542-3p
- hsa-miR-340-5p
- hsa-miR-523-3p
- hsa-miR-578
- hsa-miR-299-3p
- hsa-miR-518d-3p
- hsa-miR-519c-3p
- hsa-miR-365b-3p
- hsa-miR-376c-3p
- hsa-miR-548t-5p
- hsa-miR-526b-3p
- hsa-miR-136-3p
- hsa-miR-1207-3p
- hsa-miR-142-3p
- hsa-miR-758-3p
- hsa-miR-338-3p
- hsa-miR-519a-3p
- hsa-miR-569
- hsa-miR-520c-3p
- hsa-miR-4305
- hsa-miR-4782-5p
- hsa-miR-5590-3p
- hsa-miR-519d-3p
- hsa-miR-33b-3p
- hsa-miR-518e-3p
- hsa-miR-17-3p
- hsa-miR-106a-3p
- hsa-miR-3160-3p
- hsa-miR-203a-3p
